JUND (JunD proto-oncogene, AP-1 transcription factor subunit)
Homo sapiens, ChEA3 tissue library, fibroblast

Content: genes co-expressed with the factor in samples of this tissue

Co-expressed genes (300):
JUNB ZFP36 HLA-DRA IGLV3-21 OS9 PCSK5 PMEL CH17-60O17.5 HLA-DRB1 HLA-DRB3 SELE CEBPB C2CD4B HES5 HSPA1A CD74 IGLL5 MOB3B IGLV1-47 EQTN CCL21 TYR JUN DAZ1 IGLV2-5
NFKBIA SOX18 MMRN1 FDCSP USP17L20 EFNA1 RP11-275A14.1 SELP PIM3 USP17L21 USP17L16P NR4A1 USP17L17 ARC IGKV1-33 MLANA IGHV4-39 IGLC3 AGAP2 CEBPD IGHV1-69-2 TYMP MITF TNFRSF14 CYP27A1
MFSD12 SH3TC1 DNAJA4 CRTAC1 PPP1R15A MIA IER2 RP11-498E11.2 OFD1P11Y LINGO2 HSPA6 RIPK4 USP17L19 ELOCP17 CTDSP2 PLVAP SOCS3 C11orf96 PNRC1 CSRNP1 TFF3 GEM TAMALIN FOSB SSBP4
GARIN3P1 IGKV3-15 IGHG4 IGHG1 USP17L14P DNAJB1 IGHV3-73 IGKV1-5 IGLV6-57 CIMAP1B CITED1 UBD IER5L KLF2 IGKV1-39 RASD1 SERPING1 C9orf72 CXCL2 ST6GALNAC2 IGHV4-59 OFD1P5Y CCL14 RP11-55C6.1 PARP10
BHLHE41 IGKC ST3GAL4 DEFB127 TSPAN31 IGHV3-48 IGKV3-11 RP11-294C11.2 CCL23 IFT74 IGHJ4 SPARCL1 USP17L9P IGKV2-28 ZNF358 IGHV3-33 IGHG2 ROPN1B CYP27B1 IGHA1 IGKV4-1 ACKR1 IGKV1D-39 IGHV1-18 IGHG3
IGHV3-23 IGKJ4 WHRN HLA-E NR4A2 IGLJ3 PLAA IGLV3-9 IGLC2 CDRT15P5 CH17-212P11.4 MBP AC233755.2 IGLV1-40 IGKV3-20 IGHV3-49 IGHV1-2 IGHV3-7 IGHV1-58 IGHV2-5 XKRYP3 IGLV2-14 IGKV1-9 IGHV3-11 IGHGP
IGKV2D-28 IGKV3D-15 IGHV1-24 CDH19 IGKV1-27 IGHV3-53 IGKJ1 IGHV1-69 IGHV1OR15-2 IGKJ2 CDK4 IGLJ2 PER1 APOD GIMAP7 HIC1 SPP1 FOS AEBP1 AC141272.1 NFATC2 IGHV3-20 CAAP1 IGHV5-51 ZNF865
MIDN HES1 COL24A1 TMEM259 NFATC1 USP17L2 BCAR1 TRIB1 EGR3 LTBP3 CABLES1 TRIM47 HSPB1 HLA-A RAB3IL1 TSFM HLA-F CH507-42P11.8 LY6E TNFRSF6B ME2P1 ELL REPS2 RAMP2 OR4A12P
RRAD RPL38P1 ZFP36L1 HOXC12 GADD45B MEF2D PLEKHM2 TSPAN7 ATF3 RNF144A IGHJ5 H1-10 EVA1B TOB2 ZFHX3 TGFB3 OLFML2B GJD3 STUM TRIM8 PFKFB3 GUCY1A1 ZFPM1 PAX3 IGKV1-6
TNFAIP3 PPP1R9B BHLHE40 RNF19B PLXNC1 TWIST1 ARID5A CXCL14 FAM89B OR10J4 MNDA LMNA RP11-48L13.1 KCNAB2 USP17L10 SIRPD ZFTRAF1 HTRA3 IGHV3-30 VGLL4 LEF1 CIC PPDPF YBX3 PLA2G2A
YPEL3 IGHV3-43 ICAM1 FOSL2 OR2I1 RARA RAB11B KDM6B USF2 DUSP1 BMP8B FMOD IQSEC1 GBP2 MMP11 DEFB116 CDC42EP5 SOX10 IRF8 ZSWIM4 RP11-726G1.1 BCL3 GRINA NCK2 MMP13
ABHD17A OR4D5 TOM1 PML RP11-1396O13.13 TNFSF10 MTCO3P20 WBP2 ST8SIA6 MIB2 LZTS2 CXCL13 MAP3K6 RALGDS CRTC2 XIRP1 GAS1 CHST15 NR4A3 CBARP SREBF1 CLCN7 ANGPTL2 FMO1 C8orf82
